Organism: Homo sapiens
Source: ChEA3 tissue library, all tissues
Content: genes co-expressed with the factor in samples of this tissue

Co-expressed genes (300):
ANK1, XK, SPTA1, KEL, TRIM10, HEMGN, GYPA, OSBP2, SLFN14, EPB42, HBBP1, MPP1, ERMAP, RHAG, TSPO2, ABCB10, FECH, SPTB, NFE2, GFI1B, AHSP, HMBS, BMP2K, PIM1, RHCE,
BLVRB, HBM, HBG2, KLF1, GMPR, EIF2AK1, AKAP19, TMCC2, FAXDC2, GP1BA, NCOA4, XPO7, EPOR, UBAC1, GRAP2, HBG1, IFIT1B, MPIG6B, TUBB1, HBD, KCNH2, FAM117A, ERFE, PRKAR2B, P2RY12,
CXCR2P1, LIMS1, TFRC, RGS18, CTC-756D1.1, SLC25A37, RIPOR3, HBQ1, GATA1, PKLR, DMTN, TRIM58, NATD1, PTGS1, RBM38, SELP, RUFY1, SMIM5, TREML1, AQP10, GP9, PF4V1, UROD, DDX11L2, MAX,
ITGB3, BEND2, CR1L, LYL1, CABP5, SLC40A1, DDX11L10, CMTM5, ITGA2B, FHDC1, PF4, GP6, HK1, NUDT4, TLCD4, CAVIN2, H2AC6, DDX11L1, MFSD2B, STOM, ARHGAP6, GTPBP2, RGS10, E2F2, SMIM1,
YPEL4, BTK, GYPE, GYPC, ACRBP, OR2W3, MAP3K7CL, MAN2A2, RP11-578F21.9, RAB3IL1, MARCHF2, DDX11L9, RP11-1180F24.1, FAM178B, PTCRA, BCL2L1, TANGO2, MFAP3L, GYPB, ALAD, PPBP, LEPR, DAPP1, CA1, CLIC2,
RIOK3, ALOX12, SPX, SCGB1C1, SH3BGRL2, MMD, PTPN18, GGTA1P, NAT8B, CLEC1B, PPBPP2, PTP4A2P2, ABCB10P4, TRAK2, RFESD, SLC4A1, RAB27B, CFAP161, NT5M, NUDT4B, NUDT4P2, SCGB1C2, EPB41, LMO2, MTHFR,
CPED1, E2F6P4, MORC1, WHAMMP2, SIAH2, KIF28P, NCBP2L, CTCFL, SPN, HBB, PRAME, RANBP10, PEAR1, RHD, HBA1, MTPN, PSTPIP2, GUCY1B1, KIF2A, FERMT3, CAT, LY6G6F, MBNL1, AC073850.6, TRIM40,
LEPROT, SSX1, TMEM140, H2BC21, H3C10, MIMS2, P2RX1, RSU1, XKR3, ANP32B, CETP, SLC6A9, CPOX, GSTA6P, DEFA4, HPS1, MINDY1, ADAMTSL4, PKHD1L1, LGALS12, LPIN2, SMOX, TLN1, STXBP2, STRADB,
PICALM, CD226, GCSAML, ESAM, GNG11, PYCR2, FBXO7, RPL23AP7, PADI4, MYB, KAT2B, ELOVL7, GIPC3, TESC, RILP, SNCA, STK11, RRM2P3, XXBAC-BPG32J3.20, LPAR5, ICAM4, CCND3, VSIG2, USP15, ACSM3,
ZNF185, ADIPOR1, OST4, SAGE1, DDI2, PIGQ, TPTEP1, PCGF5, ABCC4, TMEM40, PLA2G12A, FRMD3, ENKUR, DEFA1, CNST, GLYATL1P1, MARCHF8, DDX11L16, SNAP23, PRKCB, SLA2, ABO, ATP7A, TMEM91, OR51B5,
NT5C3A, ALDH1A2, FO538757.2, UNC13D, LSMEM1, GAGE1, TRBV7-5, FOXO4, CA2, TNFSF4, ANKLE1, SOD1P3, LY6G6E, BMP6, RAB37, DYTN, NUP214, HHEX, LDB1, STK40, CREG1, EMC3, ANGPT1, TFR2, RP3-370M22.8,
OR51B4, HYAL3, RP11-632K20.7, PIP4K2A, STAT5A, CT55, RP11-142C4.5, VWDE, HACD4, PGLYRP1, FOXO3, RHOXF2, ANKRD55, ST8SIA6, F13A1, ADAMTS14, STAT5B, YIF1B, MIR1199, CPEB4, PIK3CB, P2RY1, NPRL3, KCTD20, RAPGEF2

Transcription factor: TAL1 (TAL bHLH transcription factor 1, erythroid differentiation factor)
